OMP (Homo sapiens): relations recorded in curated interaction databases

OMP interacts with AHNAK2 (BioGRID) [PMID 33961781]; AMY1A (BioGRID) [PMID 33961781]; AMY1B (BioGRID) [PMID 33961781]; AMY1C (BioGRID) [PMID 33961781]; BEX1 (BioGRID/HPRD) [PMID 12054873]; BEX2 (HPRD) [PMID 12054873]; C17orf49 (BioGRID) [PMID 33961781]; CIDEB (BioGRID) [PMID 33961781]; CRNN (BioGRID) [PMID 33961781]; CST1 (BioGRID) [PMID 33961781]; FAHD2A (BioGRID) [PMID 33961781]; FAM218A (BioGRID) [PMID 33961781]; GPX4 (BioGRID) [PMID 33961781]; LARP4 (BioGRID) [PMID 33961781]; RGS5 (BioGRID) [PMID 33961781]; ZG16B (BioGRID) [PMID 33961781].